# RNF216P1

Organism: Homo sapiens
Source: miEAA, NPInter mature

microRNAs (27):
hsa-miR-424-5p hsa-miR-3064-3p hsa-miR-6893-3p hsa-miR-151a-3p hsa-miR-4500 hsa-miR-149-3p hsa-miR-193b-3p hsa-miR-708-3p hsa-miR-376c-3p hsa-miR-376b-3p hsa-miR-3139 hsa-miR-186-3p hsa-miR-370-3p hsa-miR-324-3p hsa-miR-3184-3p hsa-miR-28-3p hsa-miR-29b-2-5p hsa-miR-16-1-3p hsa-miR-877-3p hsa-miR-6504-3p hsa-miR-377-3p hsa-miR-488-3p hsa-miR-335-3p hsa-miR-22-3p hsa-miR-4458
hsa-miR-27b-3p hsa-miR-15b-5p
